Organism: Homo sapiens
Source: Enrichr library PFOCR Pathways 2023
Set type: genes read from a pathway figure of a published paper
Resource: https://pfocr.wikipathways.org/

Genes (9):
- BCL2 (BCL2 apoptosis regulator)
- IRS1 (insulin receptor substrate 1)
- TSC2 (TSC complex subunit 2)
- ATG13 (autophagy related 13)
- MTOR (mechanistic target of rapamycin kinase)
- RHEB (Ras homolog, mTORC1 binding)
- PTEN (phosphatase and tensin homolog)
- TSC1 (TSC complex subunit 1)
- PDK1 (pyruvate dehydrogenase kinase 1)

Gene list: PMC2832191 F3a
Study: PMC2832191
